GOBP_CELLULAR_RESPONSE_TO_ACIDIC_PH
Homo sapiens, MSigDB 2026.2.Hs, GO biological process

cellular response to acidic pH

Exact source: GO:0071468

Members (22):
- KCNK9 (potassium two pore domain channel subfamily K member 9)
- SCNN1G (sodium channel epithelial 1 subunit gamma)
- PKD1L3 (polycystin 1 like 3, transient receptor potential channel interacting)
- SCNN1B (sodium channel epithelial 1 subunit beta)
- SCNN1A (sodium channel epithelial 1 subunit alpha)
- KCNK1 (potassium two pore domain channel subfamily K member 1)
- GPR4 (G protein-coupled receptor 4)
- GNAS (GNAS complex locus)
- TRPV1 (transient receptor potential cation channel subfamily V member 1)
- SCNN1D (sodium channel epithelial 1 subunit delta)
- KCNK4 (potassium two pore domain channel subfamily K member 4)
- SLC9A1 (solute carrier family 9 member A1)
- GPR68 (G protein-coupled receptor 68)
- GNAQ (G protein subunit alpha q)
- RAB11FIP5 (RAB11 family interacting protein 5)
- PKD2L1 (polycystin 2 like 1, transient receptor potential cation channel)
- RAB11B (RAB11B, member RAS oncogene family)
- ASIC2 (acid sensing ion channel subunit 2)
- CHP1 (calcineurin like EF-hand protein 1)
- GPR65 (G protein-coupled receptor 65)
- KCNK3 (potassium two pore domain channel subfamily K member 3)
- KCNK15 (potassium two pore domain channel subfamily K member 15)
